# epithelioid sarcoma

Organism: Xenopus tropicalis
Source: Alliance of Genome Resources disease annotations
Evidence codes: IEA electronic annotation

A connective tissue cancer that is characterized by the presence of epithelioid cells forming nodular patterns and has material basis in mesenchymal tissue.

Associated genes (1):
- smarcb1 (SWI/SNF related BAF chromatin remodeling complex subunit B1): marker via orthology, IEA based on SMARCB1 (Hsa)

Identifier: DOID:6193
Synonyms: epithelioid cell sarcoma; epithelioid sarcomas
Parent terms: is a sarcoma; is a connective tissue cancer; is a mesenchymal cell neoplasm
